kringle domain binding
Bos taurus, Gene Ontology annotations

Binding to a kringle domain. Kringle domains are protein domains that fold into large loops stabilized by 3 disulfide linkages, and are important in protein-protein interactions with blood coagulation factors.

Identifier: GO:0036143
Parent terms: is a protein domain specific binding
Aspect: molecular function
Evidence codes: IPI physical interaction

Genes annotated directly (1):
- IGF2R (insulin like growth factor 2 receptor): enables, IPI with UniProtKB:A6PVI2 PMID:20028034; IPI with UniProtKB:Q5TEH5 PMID:20028034
